SF3b complex
Homo sapiens, Harmonizome dataset CORUM Protein Complexes

Link: http://mips.helmholtz-muenchen.de/genre/proj/corum/complexdetails.html?id=1737
Set type: protein complex
Association: protein-protein complex associations from curated complexes
Measurement: association by literature curation

Genes (8):
- SF3B3 (splicing factor 3b subunit 3)
- PHF5A (PHD finger protein 5A)
- SF3B4 (splicing factor 3b subunit 4)
- SF3B5 (splicing factor 3b subunit 5)
- DDX42 (DEAD-box helicase 42)
- SF3B2 (splicing factor 3b subunit 2)
- SF3B6 (splicing factor 3b subunit 6)
- SF3B1 (splicing factor 3b subunit 1)
